9330159F19Rik
Mus musculus, miEAA, miRTarBase mature

microRNAs (17):
- mmu-miR-10b-5p
- mmu-miR-3082-5p
- mmu-miR-804
- mmu-miR-706
- mmu-miR-759
- mmu-miR-882
- mmu-miR-1192
- mmu-miR-495-3p
- mmu-miR-339-5p
- mmu-miR-185-5p
- mmu-miR-1195
- mmu-miR-741-3p
- mmu-miR-3075-5p
- mmu-miR-665-3p
- mmu-miR-10a-5p
- mmu-miR-3089-5p
- mmu-miR-3473a
